GO term: 2-isopropylmalate synthase activity
Species: Candidozyma auris
Database: Gene Ontology annotations
Description: Catalysis of the reaction: 3-methyl-2-oxobutanoate + acetyl-CoA + H2O = (2S)-2-isopropylmalate + CoA + H+.
Identifier: GO:0003852
Parent terms: is a acyltransferase activity, acyl groups converted into alkyl on transfer
Aspect: molecular function
Evidence codes: IEA electronic annotation

Genes annotated directly (1):
- CJI97_001329: enables, IEA
